Organism: Homo sapiens
Source: Harmonizome dataset HMDB Metabolites of Enzymes
Set type: metabolite
Association: protein-metabolite associations by manual literature curation
Measurement: association by literature curation

Genes (34):
- APOA1 (apolipoprotein A1)
- APOA4 (apolipoprotein A4)
- APOA5 (apolipoprotein A5)
- APOB (apolipoprotein B)
- APOC3 (apolipoprotein C3)
- APOE (apolipoprotein E)
- CD36 (CD36 molecule (CD36 blood group))
- CEL (carboxyl ester lipase)
- CES1 (carboxylesterase 1)
- CETP (cholesteryl ester transfer protein)
- CPT1A (carnitine palmitoyltransferase 1A)
- CPT1B (carnitine palmitoyltransferase 1B)
- CPT2 (carnitine palmitoyltransferase 2)
- DGAT1 (diacylglycerol O-acyltransferase 1)
- DGAT2 (diacylglycerol O-acyltransferase 2)
- LIPA (lipase A, lysosomal acid type)
- LIPC (lipase C, hepatic type)
- LIPE (lipase E, hormone sensitive type)
- LIPF (lipase F, gastric type)
- LIPG (lipase G, endothelial type)
- LPL (lipoprotein lipase)
- MGLL (monoglyceride lipase)
- MOGAT1 (monoacylglycerol O-acyltransferase 1)
- MOGAT2 (monoacylglycerol O-acyltransferase 2)
- MOGAT3 (monoacylglycerol O-acyltransferase 3)
- MTTP (microsomal triglyceride transfer protein)
- P4HB (prolyl 4-hydroxylase subunit beta)
- PLB1 (phospholipase B1)
- PNLIP (pancreatic lipase)
- PNLIPRP1 (pancreatic lipase related protein 1)
- PNLIPRP2 (pancreatic lipase related protein 2 (gene/pseudogene))
- PNPLA3 (patatin like domain 3, 1-acylglycerol-3-phosphate O-acyltransferase)
- PNPLA4 (patatin like domain 4, phospholipase and triacylglycerol lipase)
- SLC27A1 (solute carrier family 27 member 1)

Set: TG(20:2n6/16:0/20:2n6)
Link: http://www.hmdb.ca/metabolites/HMDB53290
